Set: antihypertensive
Species: Homo sapiens
Database: Harmonizome dataset GeneRIF Biological Term Annotations
Set type: biological term
Association: gene-biological term associations from literature-supported statements describing functions of genes
Measurement: association by literature curation

Genes (43):
A1BG, ADD1, ADD2, ADM, ADRB1, ADRB2, ADRB3, AGT, AGTR1, APP, BDKRB2, CACNA1C, CACNA1D, CYP2C9, CYP2D6, DCN, DRD1, DRD5, F5, GNB3, KL, MMP2, MTHFR, MTR, NAT2,
NEDD4L, NOS3, NPPA, NPPB, NR3C2, PRCP, PTX3, RGS2, RIC3, RYR3, SIGLEC12, SLC14A2, SLC22A6, SLC22A8, SLCO1A2, TNFSF12, WNK1, WNK4
